GO term: dol-P-Man:Man(6)GlcNAc(2)-PP-Dol alpha-1,2-mannosyltransferase activity
Species: Bos taurus
Database: Gene Ontology annotations
Description: Catalysis of the reaction: an alpha-D-Man-(1->2)-alpha-D-Man-(1->2)-alpha-D-Man-(1->3)-[alpha-D-Man-(1->3)-alpha-D-Man-(1->6)]-beta-D-Man-(1->4)-beta-D-GlcNAc-(1->4)-alpha-D-GlcNAc-diphospho-di-trans,poly-cis-dolichol + a di-trans,poly-cis-dolichyl beta-D-mannosyl phosphate = an alpha-D-Man-(1->2)-alpha-D-Man-(1->2)-alpha-D-Man-(1->3)-[alpha-D-Man-(1->2)-alpha-D-Man-(1->3)-alpha-D-Man-(1->6)]-beta-D-Man-(1->4)-beta-D-GlcNAc-(1->4)-alpha-D-GlcNAc-diphospho-di-trans,poly-cis-dolichol + a di-trans,poly-cis-dolichyl phosphate + H+.
Identifier: GO:0052926
Parent terms: is a alpha-1,2-mannosyltransferase activity; is a GlcNAc(2)-PP-Dol mannosyltransferase activity
Aspect: molecular function
Evidence codes: IEA electronic annotation

Genes annotated directly (1):
- ALG9 (ALG9 alpha-1,2-mannosyltransferase): enables, IEA
